GOCC_POSTSYNAPTIC_RECYCLING_ENDOSOME_MEMBRANE
Mus musculus, MSigDB 2026.2.Mm, GO cellular component

postsynaptic recycling endosome membrane

Exact source: GO:0098944

Members (9):
- Abhd17a (abhydrolase domain containing 17A)
- Abhd17b (abhydrolase domain containing 17B)
- Akap5 (A kinase anchor protein 5)
- Myo5b (myosin VB)
- Rab11fip3 (RAB11 family interacting protein 3 (class II))
- Stx12 (syntaxin 12)
- Tfrc (transferrin receptor)
- Tmub1 (transmembrane and ubiquitin-like domain containing 1)
- Zdhhc2 (zinc finger, DHHC domain containing 2)
